Organism: Danio rerio
Source: Gene Ontology annotations
Aspect: biological process
Evidence codes: IBA biological aspect of ancestor; IEA electronic annotation; ISS sequence or structural similarity

Genes annotated directly (2):
- dennd10 (DENN domain containing 10): involved in, ISS
- vps36 (vacuolar protein sorting 36 homolog): involved in, IEA

Genes annotated directly: involved in, IBA (6):
chmp2ba, chmp2bb, chmp2a, chmp1a, chmp3, chmp1b

Further genes annotated to more specific terms (12):
chmp5b, chmp4bb, snf8, mvb12a, chmp6b, vps25, chmp7, chmp4ba, ptpn23b, vcp, vta1, ptpn23a

GO term: endosome transport via multivesicular body sorting pathway
The directed movement of substances from endosomes to lysosomes or vacuoles by a pathway in which molecules are sorted into multivesicular bodies, which then fuse with the target compartment.
Identifier: GO:0032509
Synonyms: endosome transport via MVB sorting pathway
Parent terms: is a endosomal transport; is a multivesicular body sorting pathway
Child terms with annotated genes: endosome to lysosome transport via multivesicular body sorting pathway (2); late endosome to vacuole transport via multivesicular body sorting pathway (11)
